# channel activity

Organism: Dictyostelium discoideum
Source: Gene Ontology annotations
Aspect: molecular function
Evidence codes: IEA electronic annotation

Enables the energy-independent facilitated diffusion of a solute through a transmembrane aqueous pore or channel. Stereospecificity is not exhibited but this transport may be specific for a particular molecular species or class of molecules.

Genes annotated directly: enables, IEA (5):
aqpA, DDB_G0274209, DDB_G0279443, DDB_G0290691, wacA

Further genes annotated to more specific terms (46):
DDB_G0282971 clcB DDB_G0285587 kcnma1 p2xC rhgA DDB_G0282801 atp5C1 atp5O DDB_G0270160 orfR1062 atp5D rhgB DDB_G0287617 iplA atp5b clcE DDB_G0289105 porA p2xB clcD DDB_G0291275 amtB DDB_G0292478 DDB_G0272220
atp1 DDB_G0272999 atp5e atp6 clcC DDB_G0281489 clcA p2xA DDB_G0269864 p2xD amtA p2xE DDB_G0275169 DDB_G0286429 potA DDB_G0290313 DDB_G0275951 clcF amtC DDB_G0277253 DDB_G0284893

Identifier: GO:0015267
Synonyms: channel/pore class transporter activity; nonselective channel activity
Parent terms: is a passive transmembrane transporter activity
Child terms with annotated genes: monoatomic ion channel activity (41); ammonium channel activity (5); water channel activity (5); wide pore channel activity (1); gated channel activity (19)
